GO term: ventral spinal cord development
Species: Macaca mulatta
Database: Gene Ontology annotations
Description: The process whose specific outcome is the progression of the ventral region of the spinal cord over time, from its formation to the mature structure. The neurons of the ventral region of the mature spinal cord participate in motor output.
Identifier: GO:0021517
Parent terms: is a animal gross anatomical part developmental process; part of spinal cord development
Child terms with annotated genes: ventral spinal cord interneuron differentiation (3); spinal cord motor neuron differentiation (3)
Aspect: biological process
Evidence codes: IBA biological aspect of ancestor; IEA electronic annotation

Genes annotated directly (2):
- VLDLR (very low density lipoprotein receptor): involved in, IBA
- LRP8 (LDL receptor related protein 8): involved in, IBA

Genes annotated directly: involved in, IEA (5):
PAX6, DCTN1, VSTM5, RELN, LHX1

Further genes annotated to more specific terms (6):
ASCL1, DLL4, FOXN4, LMO4, MNX1, TBX20
